Transcription factor: ZNF284 (zinc finger protein 284)
Species: Homo sapiens
Database: ChEA3 tissue library, circulatory
Content: genes co-expressed with the factor in samples of this tissue

Co-expressed genes (300):
SPATA17, SLC25A45, PAN3, GAN, RP11-484L7.1, AC000367.1, ST8SIA1, ZNF268, PPIL6, PCDHB1, SENP7, FFAR2, RIC8B, IBA57, PXYLP1, CFAP251, LDLRAD1, MTHFD2P1, THRB, TMEM68, ZNF462, SENP5, EFCAB11, MARCHF6, PHACTR3,
PATJ, CNR2, TRIM72, SCYL3, DCLRE1C, SLC3A1, CTC-479C5.12, PER2, KCNG4, CPEB1, CCNB3P1, MEFV, RP11-15G8.1, CHST5, RP11-629F19.1, BCDIN3D, OR51E2, CICP27, UBTFL11, ADAM29, ADD2, TPM4P1, AC002429.5, VDAC1P8, LLNLF-187D8.1,
RIPPLY3, AC013474.4, CNEP1R1, GGT6, HOMER2, CEACAM8, LILRA5, TTC22, G6PC2, KB-1980E6.2, C1orf167, MARVELD3, PLAG1, EYA1, NMD3, CIROZ, TCF24, ARHGEF26, RP1-296G17.3, SLC17A8, CDKL1, RP11-113I24.1, LRRC4C, KAT7, ZBTB8B,
CRB1, FAM76A, OR9Q1, AMER3, AC091493.1, CRIPT, ARHGAP44, LCMT2, KLLN, RP11-401N16.2, AC004386.4, SYT12, TBR1, LYPD4, RP11-492D6.3, ZNF688, OPRK1, MYO3B, RP11-154D6.2, RP11-480I12.9, METTL2A, DPP6, Z97634.3, HTATSF1P1, GSTO2,
PDZD7, AC013470.8, SLITRK2, PCNX2, TTPA, SLC35F1, CACNA1E, RP5-928E24.4, ANKS1B, PSPN, IFNL3P1, GRM3, MIX23, BCL2L14, ARX, ZSCAN4, ABC7-42418200C9.1, KLHDC7A, EIF3EP2, CNOT7, SIX3, STK31, FZD5, GJD2, ASIC2,
GEMIN6, AC073055.2, PNPLA1, LIN52, ZNF99, RP11-503N18.5, RP11-613H2.2, DLX6, MINAR2, MTR, GCM1, SLC25A48, C10orf67, RP13-93L13.2, NEK8, APOOL, CELF5, CTSW, KLHL34, CTD-2369P2.10, RAD52, DCAF4L1, AICDA, MACC1, AARS1P1,
ABC12-47043100G14.2, ABHD17AP7, AC003958.6, AC004062.2, AC004866.1, AC005040.3, AC005042.1, AC005176.1, AC005176.3, AC005178.1, AC005626.3, AC005741.2, AC005777.3, AC005794.1, AC006070.12, AC006133.7, AC006328.1, AC006328.9, AC006335.10, AC006390.4, AC006499.9, AC007115.3, AC007322.1, AC007322.3, AC007322.5,
AC007742.3, AC007967.2, AC007967.4, AC008622.1, AC008641.1, AC008984.7, AC009161.1, LINC03052, AC009237.6, AC009477.7, AC009480.4, AC009491.1, AC009892.2, AC009947.5, AC009969.1, AC010086.5, AC010141.1, AC010141.6, AC010141.8, AC010154.2, AC010518.2, AC010518.3, AC011233.2, AC011380.1, AC012005.2,
AC012075.1, AC012363.1, AC013410.2, AC013442.1, AC015818.6, AC016734.1, AC018696.4, AC018880.1, AC018902.1, AC019185.3, AC022210.1, AC023274.4, AC023274.6, AC024082.3, AC026449.1, AC027124.2, AC027124.3, AC053503.2, AC055866.1, AC062016.3, AC063956.1, AC063956.2, AC068287.1, AC069499.1, AC073130.2,
AC073464.6, AC078974.2, AC087499.8, AC087651.1, AC090955.5, AC091069.1, AC091304.1, AC092170.1, AC092601.1, AC092628.3, AC097463.2, AC097499.2, AC098784.1, AC103563.3, AC103563.6, AC104581.1, AC105009.1, AC106901.1, AC112719.1, AC114755.2, AC126407.1, AC127391.3, AC133104.2, AC136616.3, AC137675.1,
AC138623.1, AC171558.2, ADAM20P3, AF196972.10, AF228730.5, AF238380.8, AGPAT5P1, AL031601.4, AL049872.1, AL135842.1, AL138751.1, AL158839.1, AL162426.1, AL356135.1, AL591704.7, AL645922.1, AP000244.11, AP000350.8, AP000567.27, AP000648.3, AP000705.6, AP000859.4, AP001506.1, AP001888.1, AP006294.2,
AP1B1P2, APOOP3, ARAFP1, ARAFP2, ARAFP3, ARL2BPP7, ARL2BPP8, ARL5AP1, ATP5MC1P8, ATP6V0E1P4, B3GNT2P1, BCRP9, BNIP3P31, BOD1P2, BOLA3P1, BPY2DP, BRD9P1, BRK1P2, BRWD1P1, BRWD1P2, BTBD7P2, BTG4P1, BUB1P1, C1QL1P1, CDRT15P5
